Salmonella enterica subsp. enterica serovar Typhimurium str. LT2: curated Gene Ontology annotations (part 1 of 3)
Source: UniProt-GOA
Evidence codes: EXP inferred from experiment; IDA direct assay; IEP expression pattern; IGC genomic context; IGI genetic interaction; IMP mutant phenotype; IPI physical interaction; ISS sequence or structural similarity; TAS traceable author statement

2-dehydropantoate 2-reductase activity (molecular function, GO:0008677)
- panE (2-dehydropantoate 2-reductase): enables, EXP PMID:9488683

2-iminobutanoate deaminase activity (molecular function, GO:0120242)
- ridA (2-iminobutanoate/2-iminopropanoate deaminase): enables, IDA PMID:22094463

2-isopropylmalate synthase activity (molecular function, GO:0003852)
- leuA (2-isopropylmalate synthase): enables, EXP PMID:6195343; enables, EXP PMID:4976555

2-methylcitrate dehydratase activity (molecular function, GO:0047547)
- prpD (2-methylcitrate dehydratase): enables, IDA PMID:11294638

2-methylcitrate synthase activity (molecular function, GO:0050440)
- prpC (2-methylcitrate synthase): enables, IDA PMID:10482501; enables, IDA PMID:20970504

2-methylisocitrate dehydratase activity (molecular function, GO:0047456)
- acnA (Aconitate hydratase A): enables, IDA PMID:11294638
- acnB (Aconitate hydratase B): enables, IDA PMID:11294638

23S rRNA pseudouridine(1911/1915/1917) synthase activity (molecular function, GO:0160140)
- rluD (Ribosomal large subunit pseudouridine synthase D): enables, ISS

23S rRNA pseudouridine(2604) synthase activity (molecular function, GO:0160138)
- rluF (Dual-specificity RNA pseudouridine synthase RluF): enables, ISS

23S rRNA pseudouridine(746) synthase activity (molecular function, GO:0160142)
- rluA (Dual-specificity RNA pseudouridine synthase RluA): enables, ISS

3',5'-nucleotide bisphosphate phosphatase activity (molecular function, GO:0097657)
- rnm (5'-3' exoribonuclease Rnm): enables, ISS

3'-5' DNA helicase activity (molecular function, GO:0043138)
- recQ (ATP-dependent DNA helicase RecQ): enables, ISS

3-dehydroquinate dehydratase activity (molecular function, GO:0003855)
- aroD (3-dehydroquinate dehydratase): enables, IDA PMID:23341204; enables, IDA PMID:21087925; enables, EXP PMID:24957267

3-deoxy-manno-octulosonate-8-phosphatase activity (molecular function, GO:0019143)
- kdsC (3-deoxy-D-manno-octulosonate 8-phosphate phosphatase KdsC): enables, ISS

3-hydroxypropionate dehydrogenase (NADP+) activity (molecular function, GO:0035527)
- ydfG (NADP-dependent 3-hydroxy acid dehydrogenase YdfG): enables, ISS

3-isopropylmalate dehydratase activity (molecular function, GO:0003861)
- leuD1 (3-isopropylmalate dehydratase small subunit 1): enables, EXP PMID:7026530
- leuC1 (3-isopropylmalate dehydratase large subunit 1): enables, EXP PMID:7026530

3-isopropylmalate dehydrogenase activity (molecular function, GO:0003862)
- leuB (3-isopropylmalate dehydrogenase): enables, EXP PMID:14087358; enables, EXP PMID:4889950

3-oxoacyl-[acyl-carrier-protein] reductase (NADPH) activity (molecular function, GO:0004316)
- fabG (3-oxoacyl-[acyl-carrier-protein] reductase FabG): enables, ISS

4 iron, 4 sulfur cluster binding (molecular function, GO:0051539)
- acnA: enables, ISS
- hemN (Oxygen-independent coproporphyrinogen III oxidase): enables, ISS
- acnB: enables, ISS

5'-3' DNA helicase activity (molecular function, GO:0043139)
- dnaB (Replicative DNA helicase DnaB): enables, ISS

ADP-heptose-lipopolysaccharide heptosyltransferase activity (molecular function, GO:0008713)
- waaF (Lipopolysaccharide heptosyltransferase 2): enables, ISS

AMPylase activity (molecular function, GO:0070733)
- ydiU (Protein nucleotidyltransferase YdiU): enables, ISS

ATP binding (molecular function, GO:0005524)
- glnA (Glutamine synthetase): enables, IDA PMID:11329256
- aadA (Aminoglycoside (3'') (9) adenylyltransferase): enables, IMP PMID:26527143
- nadK (NAD kinase): enables, IDA PMID:16682646

ATP hydrolysis activity (molecular function, GO:0016887)
- recQ: enables, ISS
- pduH (Propanediol dehydratase-reactivating factor small subunit): enables, ISS
- pduG (Propanediol dehydratase-reactivating factor large subunit): enables, ISS
- dnaB: enables, ISS
- sctN2 (SPI-2 type 3 secretion system ATPase): enables, IMP PMID:24722491

D-glycero-beta-D-manno-heptose 1,7-bisphosphate 7-phosphatase activity (molecular function, GO:0034200)
- gmhB (D-glycero-beta-D-manno-heptose-1,7-bisphosphate 7-phosphatase): enables, ISS

DNA binding (molecular function, GO:0003677)
- hns (DNA-binding protein H-NS): enables, IDA PMID:26880544
- ptsJ (Vitamin B6 salvage pathway transcriptional repressor PtsJ): enables, IDA PMID:27987384

DNA-binding transcription activator activity (molecular function, GO:0001216)
- ompR (DNA-binding dual transcriptional regulator OmpR): enables, IDA (has input UniProtKB:Q8ZPP5) PMID:31033442
- crp (cAMP-activated global transcriptional regulator CRP): enables, IMP PMID:9068635
- leuO (Probable HTH-type transcriptional regulator LeuO): enables, IPI with RefSeq:NC_016856.1 PMID:22149171
- ssrB (Response regulator SsrB): enables, IDA (has input UniProtKB:Q8ZPA3) PMID:22418438; enables, IDA PMID:21059643; enables, IDA (has input UniProtKB:P0DM78) PMID:33045730
- phoP (Virulence transcriptional regulatory protein PhoP): enables, IDA PMID:25972862; enables, IDA (has input UniProtKB:Q7CQM5) PMID:31033442
- fnr (Fumarate and nitrate reduction regulatory protein): enables, IMP PMID:9068635

DNA-binding transcription factor activity (molecular function, GO:0003700)
- ptsJ: enables, IMP PMID:27987384

DNA-binding transcription repressor activity (molecular function, GO:0001217)
- hns: enables, IMP PMID:21059643
- ssrB: enables, IDA (has input UniProtKB:P0CL08) PMID:28704543; enables, IDA (has input UniProtKB:P43015) PMID:28704543
- fur (Ferric uptake regulation protein): enables, IMP PMID:20593029
- yefM (Orphan antitoxin YefM): enables, IMP PMID:15743936
- putA (Bifunctional protein PutA): enables, IMP PMID:7730362; enables, IMP PMID:8483946

FMN binding (molecular function, GO:0010181)
- pduS (Cobalamin reductase PduS): enables, IDA PMID:20656910

GTPase activity (molecular function, GO:0003924)
- bipA (Large ribosomal subunit assembly factor BipA): enables, EXP PMID:18621905; enables, EXP PMID:19803466

L-altrarate dehydratase activity (molecular function, GO:1990594)
- STM3697 (L-talarate/galactarate dehydratase): enables, IDA PMID:17649980

L-aspartate oxidase activity (molecular function, GO:0008734)
- nadB (L-aspartate oxidase): enables, ISS

L-glutamate dehydrogenase (NADP+) activity (molecular function, GO:0004354)
- gdhA (NADP-specific glutamate dehydrogenase): enables, ISS

L-glutamate gamma-semialdehyde dehydrogenase (NAD+) activity (molecular function, GO:0003842)
- putA: enables, IMP (part of response to proline) PMID:7730362

L-rhamnonate dehydratase activity (molecular function, GO:0050032)
- rhmD (L-rhamnonate dehydratase): enables, IDA PMID:18754693

L-serine O-acetyltransferase activity (molecular function, GO:0009001)
- cysE (Serine acetyltransferase): enables, EXP PMID:4977445

N-acetylmuramoyl-L-alanine amidase activity (molecular function, GO:0008745)
- ampD (1,6-anhydro-N-acetylmuramyl-L-alanine amidase AmpD): enables, ISS

N-hydroxyarylamine O-acetyltransferase activity (molecular function, GO:0046990)
- nhoA (Arylamine N-acetyltransferase / N-hydroxyarylamine O-acetyltransferase): enables, EXP PMID:1569093; enables, EXP PMID:7889864

N2-acetyl-L-ornithine:2-oxoglutarate 5-transaminase activity (molecular function, GO:0003992)
- argD (Acetylornithine/succinyldiaminopimelate aminotransferase): enables, EXP PMID:17680699

NAD binding (molecular function, GO:0051287)
- gapA (Glyceraldehyde-3-phosphate dehydrogenase): enables, ISS
- nadK: enables, IDA PMID:16682646
- udg (UDP-glucose 6-dehydrogenase): enables, ISS

NAD+ kinase activity (molecular function, GO:0003951)
- nadK: enables, IDA PMID:16682646

NAD-dependent protein lysine deacetylase activity (molecular function, GO:0034979)
- cobB (NAD-dependent protein deacylase): enables, EXP PMID:28559487; enables, EXP PMID:20889757

NADH binding (molecular function, GO:0070404)
- rfbB (dTDP-glucose 4,6-dehydratase): enables, IDA PMID:11796113

NADH dehydrogenase activity (molecular function, GO:0003954)
- preA (NAD-dependent dihydropyrimidine dehydrogenase subunit PreA): enables, ISS
- preT (NAD-dependent dihydropyrimidine dehydrogenase subunit PreT): enables, ISS

NADH-dependent peroxiredoxin activity (molecular function, GO:0102039)
- ahpC (Alkyl hydroperoxide reductase C): enables, EXP PMID:2643600

NADP binding (molecular function, GO:0050661)
- fabG: enables, ISS

O-antigen ligase activity (molecular function, GO:0008754)
- waaL (O-antigen ligase): enables, EXP PMID:15215252

P-type magnesium transporter activity (molecular function, GO:0015444)
- mgtA (Magnesium-transporting ATPase, P-type 1): enables, EXP PMID:2670893

UDP-4-amino-4-deoxy-L-arabinose:2-oxoglutarate transaminase activity (molecular function, GO:0099620)
- arnB (UDP-4-amino-4-deoxy-L-arabinose--oxoglutarate aminotransferase): enables, EXP PMID:12429098

UDP-glucose 6-dehydrogenase activity (molecular function, GO:0003979)
- udg: enables, ISS

UDP-glucose:hexose-1-phosphate uridylyltransferase activity (molecular function, GO:0008108)
- galT (Galactose-1-phosphate uridylyltransferase): enables, ISS

abequosyltransferase activity (molecular function, GO:0047600)
- rfbV (Abequosyltransferase RfbV): enables, IDA PMID:7541787

acetaldehyde dehydrogenase (acetylating, NAD+) activity (molecular function, GO:0008774)
- eutE (Acetaldehyde dehydrogenase (acetylating) EutE): enables, EXP PMID:21803884

acetate kinase activity (molecular function, GO:0008776)
- eutQ (Acetate kinase EutQ): enables, EXP PMID:26448059
- eutP (Probable acetate kinase EutP): enables, EXP PMID:26448059
- ackA (Acetate kinase AckA): enables, IDA PMID:23031654

acetyl-CoA synthetase activity (molecular function, GO:0003987)
- acs (Acetyl-coenzyme A synthetase): enables, IDA PMID:27974467

aconitate hydratase activity (molecular function, GO:0003994)
- prpD: enables, EXP PMID:11294638
- acnA: enables, IDA PMID:11294638
- acnB: enables, IDA PMID:11294638

acyltransferase activity, transferring groups other than amino-acyl groups (molecular function, GO:0016747)
- yncA (L-methionine sulfoximine/L-methionine sulfone acetyltransferase): enables, IDA PMID:25368301

alcohol dehydrogenase (NAD+) activity (molecular function, GO:0004022)
- pduQ (1-propanol dehydrogenase PduQ): enables, IMP PMID:23077559; enables, IDA PMID:23077559

alpha,alpha-trehalose-phosphate synthase (UDP-forming) activity (molecular function, GO:0003825)
- otsA (Trehalose-6-phosphate synthase): enables, ISS

alpha-amylase activity (molecular function, GO:0004556)
- amyA (Cytoplasmic alpha-amylase): enables, ISS

amino acid binding (molecular function, GO:0016597)
- dalS (ABC transporter D-alanine-binding periplasmic protein): enables, IDA PMID:22418438

aminodeoxychorismate synthase activity (molecular function, GO:0046820)
- pabB (Aminodeoxychorismate synthase component 1): enables, ISS
- pabA (Aminodeoxychorismate synthase component 2): enables, ISS

aminoglycoside 3''-adenylyltransferase activity (molecular function, GO:0009012)
- aadA: enables, IDA PMID:29871922

aminoglycoside 6'-N-acetyltransferase activity (molecular function, GO:0047663)
- STM1619 (Aminoglycoside N(6')-acetyltransferase type 1): enables, ISS

arylamine N-acetyltransferase activity (molecular function, GO:0004060)
- nhoA: enables, EXP PMID:7889864; enables, EXP PMID:1569093

bent DNA binding (molecular function, GO:0003681)
- hns: enables, IDA PMID:1423593

broad specificity oxidative DNA demethylase activity (molecular function, GO:0035516)
- alkB (Alpha-ketoglutarate-dependent dioxygenase AlkB): enables, ISS

cardiolipin binding (molecular function, GO:1901612)
- pbgA (Inner membrane protein PbgA): enables, IDA PMID:25856753

catalytic activity (molecular function, GO:0003824)
- sspH2 (E3 ubiquitin-protein ligase SspH2): enables, IMP PMID:23935490

cellulose binding (molecular function, GO:0030248)
- ygiW (Protein YgiW): enables, IMP PMID:23302685

cholesterol O-acyltransferase activity (molecular function, GO:0034736)
- sseJ (Secreted effector protein SseJ): enables, IDA PMID:19887681

citrate synthase activity (molecular function, GO:0036440)
- prpC: enables, IDA PMID:10482501; enables, IDA PMID:20970504

cobalt ion binding (molecular function, GO:0050897)
- cbiK (Sirohydrochlorin cobaltochelatase): enables, IDA PMID:21173279

cobyrinic acid a,c-diamide synthase activity (molecular function, GO:0042242)
- cbiA (Cobyrinate a,c-diamide synthase): enables, EXP PMID:15311923

coproporphyrinogen dehydrogenase activity (molecular function, GO:0051989)
- hemN: enables, IMP PMID:8195073; enables, ISS

core promoter sequence-specific DNA binding (molecular function, GO:0001046)
- putA: enables, IDA (has input UniProtKB:P10503) PMID:9098084; enables, IDA (has input UniProtKB:P10503) PMID:1987118; enables, IDA (has input UniProtKB:P10503) PMID:7730362

cysteine synthase activity (molecular function, GO:0004124)
- cysK (Cysteine synthase A): enables, EXP PMID:4977445

cysteine-S-conjugate beta-lyase activity (molecular function, GO:0047804)
- metC (Cystathionine beta-lyase): enables, ISS

dTDP-4-dehydrorhamnose 3,5-epimerase activity (molecular function, GO:0008830)
- rfbC (dTDP-4-dehydrorhamnose 3,5-epimerase): enables, IDA PMID:17046787

dTDP-4-dehydrorhamnose reductase activity (molecular function, GO:0008831)
- rfbD (dTDP-4-dehydrorhamnose reductase): enables, IDA PMID:12057193

dTDP-glucose 4,6-dehydratase activity (molecular function, GO:0008460)
- rfbB: enables, EXP PMID:11796113; enables, ISS

deoxyribose-phosphate aldolase activity (molecular function, GO:0004139)
- deoC (Deoxyribose-phosphate aldolase): enables, EXP PMID:4618079

diguanylate cyclase activity (molecular function, GO:0052621)
- dgcQ (Probable diguanylate cyclase DgcQ): enables, ISS

efflux transmembrane transporter activity (molecular function, GO:0015562)
- tolC (Outer membrane protein TolC): enables, IDA PMID:24960027
- mdtA (Multidrug resistance protein MdtA): enables, IDA PMID:24960027

enoyl-[acyl-carrier-protein] reductase (NADH) activity (molecular function, GO:0004318)
- fabI (Enoyl-[acyl-carrier-protein] reductase [NADH] FabI): enables, ISS

ethanolamine ammonia-lyase activity (molecular function, GO:0008851)
- eutB (Ethanolamine ammonia-lyase large subunit): enables, EXP PMID:1550360
- eutC (Ethanolamine ammonia-lyase small subunit): enables, EXP PMID:1550360

exopolyphosphatase activity (molecular function, GO:0004309)
- ppx (Exopolyphosphatase): enables, ISS

fatty acyl-CoA hydrolase activity (molecular function, GO:0047617)
- yigI (Medium/long-chain acyl-CoA thioesterase YigI): enables, ISS

flavin transferase activity (molecular function, GO:7770036)
- apbE (FAD:protein FMN transferase): enables, ISS

formate kinase activity (molecular function, GO:0047900)
- ackA: enables, IDA PMID:23031654

fumarate hydratase activity (molecular function, GO:0004333)
- fumA (Fumarate hydratase class I, aerobic): enables, ISS
- fumD (Fumarase D): enables, ISS

galactarate dehydratase activity (molecular function, GO:0008867)
- STM3697: enables, IDA PMID:17649980; enables, EXP PMID:29248502

glucose-1-phosphate thymidylyltransferase activity (molecular function, GO:0008879)
- rmlA (Glucose-1-phosphate thymidylyltransferase): enables, IDA PMID:8382158

glucose-6-phosphate 1-epimerase activity (molecular function, GO:0047938)
- yeaD (Putative glucose-6-phosphate 1-epimerase): enables, ISS

glutamine synthetase activity (molecular function, GO:0004356)
- glnA: enables, IDA PMID:7727369

glyceraldehyde-3-phosphate dehydrogenase (NAD+) (phosphorylating) activity (molecular function, GO:0004365)
- gapA: enables, ISS

glycerol kinase activity (molecular function, GO:0004370)
- glpK (Glycerol kinase): enables, ISS

glycerophospholipid acyltransferase (CoA-dependent) activity (molecular function, GO:0047178)
- sseJ: enables, IDA PMID:19887681

glycyl-radical enzyme activating activity (molecular function, GO:0043364)
- nrdG (Anaerobic ribonucleoside-triphosphate reductase-activating protein): enables, ISS

guanine phosphoribosyltransferase activity (molecular function, GO:0052657)
- hpt (Hypoxanthine phosphoribosyltransferase): enables, ISS

guanosine phosphorylase activity (molecular function, GO:0047975)
- deoD (Purine nucleoside phosphorylase DeoD-type): enables, EXP PMID:235429

holo-[acyl-carrier-protein] synthase activity (molecular function, GO:0008897)
- entD (Enterobactin synthase component D): enables, ISS
- acpT (4'-phosphopantetheinyl transferase AcpT): enables, ISS

hypoxanthine phosphoribosyltransferase activity (molecular function, GO:0004422)
- hpt: enables, ISS

identical protein binding (molecular function, GO:0042802)
- zntB (Zinc transport protein ZntB): enables, IPI with UniProtKB:Q9EYX5 PMID:21565704
- hfq (RNA-binding protein Hfq): enables, IPI with UniProtKB:P0A1R0 PMID:21737752
- cobD (Threonine-phosphate decarboxylase): enables, IDA PMID:11939774; enables, IDA PMID:12119022
- wzzB (Chain length determinant protein): enables, IPI with UniProtKB:Q04866 PMID:18204465
- hns: enables, IPI with UniProtKB:P0A1S2 PMID:20798056
- sctC1 (SPI-1 type 3 secretion system secretin): enables, IPI with UniProtKB:P35672 PMID:19396170
- adiC (Arginine/agmatine antiporter): enables, IPI with UniProtKB:P60066 PMID:19578361
- msbA (ATP-dependent lipid A-core flippase): enables, IPI with UniProtKB:P63359 PMID:18024585
- sodC1 (Superoxide dismutase [Cu-Zn] 1): enables, IPI with UniProtKB:P0CW86 PMID:17416645
- fliI (Flagellum-specific ATP synthase): enables, IPI with UniProtKB:P26465 PMID:21278755
- sicA (Chaperone protein SicA): enables, IPI with UniProtKB:P69066 PMID:19478065
- fabI: enables, ISS
- trpB (Tryptophan synthase beta chain): enables, IPI with UniProtKB:P0A2K1 PMID:22841294; enables, IPI with UniProtKB:P0A2K1 PMID:23582331; enables, IPI with UniProtKB:P0A2K1 PMID:23850452
- sctF1 (SPI-1 type 3 secretion system needle filament protein): enables, IPI with UniProtKB:P41784 PMID:20543831; enables, IPI with UniProtKB:P41784 PMID:22699623
- fliT (Flagellar protein FliT): enables, IPI with UniProtKB:P0A1N2 PMID:20421493
- degP (Periplasmic serine endoprotease DegP): enables, ISS

inositol monophosphate phosphatase activity (molecular function, GO:0052834)
- suhB (Nus factor SuhB): enables, ISS

iron ion binding (molecular function, GO:0005506)
- pduQ: enables, IDA PMID:23077559

isocitrate lyase activity (molecular function, GO:0004451)
- aceA (Isocitrate lyase): enables, ISS

ketol-acid reductoisomerase activity (molecular function, GO:0004455)
- ilvC (Ketol-acid reductoisomerase (NADP(+))): enables, IDA PMID:4388025

kinase activity (molecular function, GO:0016301)
- steC (Secreted effector kinase SteC): enables, IDA PMID:17645553
- pduX (L-threonine kinase): enables, IDA PMID:18308727

ligand-modulated transcription factor activity (molecular function, GO:0098531)
- putA: enables, IDA PMID:1987118

lipase activity (molecular function, GO:0016298)
- sseJ: enables, IDA PMID:19887681; enables, IDA PMID:22740689

lipid phosphatase activity (molecular function, GO:0042577)
- sopB (Inositol phosphate phosphatase SopB): enables, IMP PMID:21435037

lipopolysaccharide 3-alpha-galactosyltransferase activity (molecular function, GO:0008918)
- waaI (Lipopolysaccharide 1,3-galactosyltransferase): enables, EXP PMID:4898284; enables, EXP PMID:24479701

lipopolysaccharide N-acetylglucosaminyltransferase activity (molecular function, GO:0008917)
- waaK (Lipopolysaccharide 1,2-N-acetylglucosaminetransferase): enables, EXP PMID:24479701

lipopolysaccharide glucosyltransferase I activity (molecular function, GO:0008919)
- waaJ (Lipopolysaccharide 1,2-glucosyltransferase): enables, EXP PMID:24479701

long-chain fatty acid-CoA ligase activity (molecular function, GO:0004467)
- fadD (Long-chain-fatty-acid--CoA ligase): enables, ISS

long-chain fatty acyl-CoA hydrolase activity (molecular function, GO:0052816)
- yigI: enables, ISS

mRNA 3'-UTR binding (molecular function, GO:0003730)
- acnA: enables, ISS
- acnB: enables, IDA PMID:15009904

mRNA binding (molecular function, GO:0003729)
- acnA: enables, ISS
- acnB: enables, IDA PMID:15009904

magnesium ion binding (molecular function, GO:0000287)
- pabB: enables, ISS
- rmlA: enables, IDA PMID:11373625
- cof (HMP-PP phosphatase): enables, ISS
- prpB (2-methylisocitrate lyase): enables, IDA PMID:12897003; enables, IDA PMID:14575713
- wecA (Undecaprenyl-phosphate alpha-N-acetylglucosaminyl 1-phosphate transferase): enables, ISS
- ilvC: enables, IDA PMID:4388025
- gmhB: enables, ISS

manganese ion binding (molecular function, GO:0030145)
- glnA: enables, IDA PMID:7727369; enables, IDA PMID:11329256
- wecA: enables, ISS

medium-chain fatty acyl-CoA hydrolase activity (molecular function, GO:0052815)
- yigI: enables, ISS

methylenetetrahydrofolate reductase (NADH) activity (molecular function, GO:0106312)
- metF (5,10-methylenetetrahydrofolate reductase): enables, ISS

methylglyoxal reductase (NADPH) (acetol producing) activity (molecular function, GO:1990002)
- dkgB (Methylglyoxal reductase DkgB): enables, ISS
- dkgA (Methylglyoxal reductase DkgA): enables, ISS

methylisocitrate lyase activity (molecular function, GO:0046421)
- prpB: enables, IDA PMID:12897003; enables, IDA PMID:11294638

minor groove of adenine-thymine-rich DNA binding (molecular function, GO:0003680)
- hns: enables, IDA PMID:16933988

molecular function activator activity (molecular function, GO:0140677)
- prpB: enables, EXP PMID:14575713

molecular function inhibitor activity (molecular function, GO:0140678)
- flgM (Negative regulator of flagellin synthesis): enables, EXP PMID:9095196

nicotinate phosphoribosyltransferase activity (molecular function, GO:0004516)
- pncB (Nicotinate phosphoribosyltransferase): enables, EXP PMID:9521740; enables, EXP PMID:7503993; enables, EXP PMID:9521741

nicotinate-nucleotide-dimethylbenzimidazole phosphoribosyltransferase activity (molecular function, GO:0008939)
- cobT (Nicotinate-nucleotide--dimethylbenzimidazole phosphoribosyltransferase): enables, IDA PMID:8206834

oxaloacetate tautomerase activity (molecular function, GO:0050163)
- fumA: enables, ISS

palmitoyltransferase activity (molecular function, GO:0016409)
- pagP (Lipid A acyltransferase PagP): enables, IDA PMID:11013210

peptide binding (molecular function, GO:0042277)
- STM3175 (Probable HTH-type transcriptional regulator STM3175): enables, IDA PMID:37561817

peptidoglycan binding (molecular function, GO:0042834)
- ygiW: enables, IDA (occurs in host cell periplasmic space) PMID:23302685

phosphatase activity (molecular function, GO:0016791)
- cof: enables, ISS

phosphate acetyltransferase activity (molecular function, GO:0008959)
- pta (Phosphate acetyltransferase): enables, EXP PMID:17339319
- eutD (Phosphate acetyltransferase EutD): enables, EXP PMID:14996820
